Organism: Homo sapiens
Source: Rat Genome Database disease ontology annotations
Evidence codes: IEP expression pattern; ISS sequence or structural similarity

Genes annotated directly (4):
- DMC1 (DNA meiotic recombinase 1): ISS from MouseDO
- HNRNPL (heterogeneous nuclear ribonucleoprotein L): IEP PMID:22245417
- MAST4 (microtubule associated serine/threonine kinase family member 4): ISS from MouseDO
- NUPR1 (nuclear protein 1, transcriptional regulator): ISS from MouseDO

Disease: Sertoli cell-only syndrome
A male infertility disease characterized by male sterility, has material basis in azospermia without abnormal sexual development.
Identifier: DOID:0050457
Synonyms: Del Castillo syndrome; germinal cell aplasia
Parent terms: is a male infertility; is a syndrome
